microRNA set: GO0060575 intestinal epithelial cell differentiation
Species: Rattus norvegicus
Database: miEAA, miRWalk GO mature

microRNAs (1):
rno-miR-1-3p
